Organism: Homo sapiens
Source: miEAA, SM2miR mature

microRNAs (3):
hsa-miR-17-5p, hsa-miR-125b-5p, hsa-miR-155-5p

microRNA set: Camptothecin
